Organism: Homo sapiens
Source: Gene Ontology annotations
Aspect: biological process
Evidence codes: IEA electronic annotation

Genes annotated directly (1):
- JAK2 (Janus kinase 2): involved in, IEA

GO term: nuclear receptor-mediated mineralocorticoid signaling pathway
A nuclear receptor-mediated signaling pathway initiated by a mineralocorticoid binding to an intracellular receptor of the nuclear receptor protein family, and ending with regulation of a downstream cellular process, e.g. transcription.
Identifier: GO:0031959
Synonyms: intracellular mineralocorticoid receptor signaling pathway
Parent terms: is a nuclear receptor-mediated corticosteroid signaling pathway
